# PMC9538974-JCB 202111137 TableS3.xlsx-AD16 EX527 Down Genes GO BP-Unnamed 24

Organism: Homo sapiens
Source: Enrichr library Rummagene signatures
Set type: gene sets mined from supplementary tables of open-access papers
Resource: https://rummagene.com/

Labelled down (18):
- ACAA2 (acetyl-CoA acyltransferase 2)
- AGT (angiotensinogen)
- ANGPT1 (angiopoietin 1)
- APOD (apolipoprotein D)
- CEBPA (CCAAT enhancer binding protein alpha)
- COL3A1 (collagen type III alpha 1 chain)
- DGAT2 (diacylglycerol O-acyltransferase 2)
- DHRS3 (dehydrogenase/reductase 3)
- GPX4 (glutathione peroxidase 4)
- HMGCR (3-hydroxy-3-methylglutaryl-CoA reductase)
- LOX (lysyl oxidase)
- PCK1 (phosphoenolpyruvate carboxykinase 1)
- PM20D1 (peptidase M20 domain containing 1)
- PRKAR2B (protein kinase cAMP-dependent type II regulatory subunit beta)
- PSMB3 (proteasome 20S subunit beta 3)
- PSME1 (proteasome activator subunit 1)
- RAMP2 (receptor activity modifying protein 2)
- SNAI1 (snail family transcriptional repressor 1)

Study: PMC9538974
